BIOCARTA_CTLA4_PATHWAY
Mus musculus, MSigDB 2026.2.Mm, BioCarta pathways

The Co-Stimulatory Signal During T-cell Activation. For a T cell to be activated by a specific antigen, the T cell receptor must recognize complexes of MHCI with the antigen on the surface of an antigen-presenting cell. T cells and the T cell receptor complex do not respond to antigen in solution, but even for the specific antigen they only respond to antigen-MHC-1 complexes on the cell surface. This interaction is necessary for T cell activation, but it is not sufficient. T cell activation also requires a co-stimulatory signal involving interaction of CD28 on the T cell with CD80 or CD86 (B7 family genes) on the antigen-presenting cell. CD28 activates a signal transduction pathway acting through PI-3K, Lck and Grb-2/ITK to provide its co-stimulatory signal for T cell activation. Another means to control T cell activation is by expressing factors that down-regulate T cell activation. Signaling by activated T cell receptors induces expression of CTLA-4, a receptor that opposes T cell activation. CTLA-4 has a higher affinity than CD28 for B7 proteins, terminating T cell activation. ICOS is a protein related to CD28 that is only expressed on activated T cells, and that provides another important co-stimulatory signal. The requirement for co-stimulatory signals provides additional control mechanisms that prevent inappropriate and hazardous T cell activation.

Members (16):
- Cd247 (CD247 antigen)
- Cd28 (CD28 antigen)
- Cd3d (CD3 antigen, delta polypeptide)
- Cd3e (CD3 antigen, epsilon polypeptide)
- Cd3g (CD3 antigen, gamma polypeptide)
- Cd80 (CD80 antigen)
- Cd86 (CD86 antigen)
- Ctla4 (cytotoxic T-lymphocyte-associated protein 4)
- Grb2 (growth factor receptor bound protein 2)
- Icos (inducible T cell co-stimulator)
- Il2 (interleukin 2)
- Itk (IL2 inducible T cell kinase)
- Lck (lck proto-oncogene, Src family tyrosine kinase)
- Pik3ca (phosphatidylinositol-4,5-bisphosphate 3-kinase catalytic subunit alpha)
- Pik3r1 (phosphoinositide-3-kinase regulatory subunit 1)
- Ptpn11 (protein tyrosine phosphatase, non-receptor type 11)
